# sulfur amino acid metabolic process

Organism: Aspergillus nidulans FGSC A4
Source: Gene Ontology annotations
Aspect: biological process
Evidence codes: IEA electronic annotation; IMP mutant phenotype

The chemical reactions and pathways involving amino acids containing sulfur.

Genes annotated directly (3):
- ANIA_05218 (protein metZ): acts upstream of or within, IMP PMID:25391366
- ANIA_05820 (cystathionine beta-synthase CYS4): involved in, IEA
- sD: involved in, IEA

Further genes annotated to more specific terms (26):
- ANIA_04443 (5-methyltetrahydropteroyltriglutamate-homocysteine S-methyltransferase)
- cysB
- cysA
- ANIA_07113 (putative cysteine synthase B)
- ANIA_07600 (sulfite reductase (NADPH) subunit beta)
- ANIA_05883 (methylenetetrahydrofolate reductase (NAD(P)H) MET13)
- adi1
- cysD
- AN10230
- ANIA_06648 (uncharacterized protein)
- ANIA_04081 (putative cysteine dioxygenase Cdo1)
- mri1
- ANIA_01222 (S-adenosylmethionine synthetase sasA)
- ANIA_04793 (aspartate-semialdehyde dehydrogenase)
- AN2882
- mde1 (methylthioribulose 1-phosphate dehydratase MDE1)
- cysF
- ANIA_02042 (FAD binding domain protein)
- metG (cystathionine beta-lyase STR3)
- ANIA_06227 (putative aminotransferase family protein (LolT))
- ANIA_06399 (C1 family peptidase)
- metE
- ANIA_08215 (methylenetetrahydrofolate reductase (NAD(P)H) MET12)
- ANIA_02410 (translation initiation factor eIF-2B subunit family protein)
- ANIA_01446 (cystathionine gamma-lyase CYS3)
- ANIA_01263 (adenosylhomocysteinase)

Identifier: GO:0000096
Synonyms: sulfur amino acid metabolism; sulphur amino acid metabolic process; sulphur amino acid metabolism
Parent terms: is a sulfur compound metabolic process; is a carboxylic acid metabolic process
Child terms with annotated genes: sulfur amino acid biosynthetic process (18); sulfur amino acid catabolic process (2); L-methionine metabolic process (17); homocysteine metabolic process (10)
